POLYMERIC CYTOSKELETAL FIBER
Homo sapiens, Enrichr library COMPARTMENTS Experimental 2025

Set type: proteins located in a subcellular compartment
Resource: https://compartments.jensenlab.org/Search

Genes (495):
ABCB4, ACACA, ACSF2, ACTN1, ACTN2, ACTN4, ACVR1C, ACVR2B, ADAM23, ADAMTS20, AFAP1, AGA, AIDA, AKT1, ALG2, ALKBH2, ALKBH8, AMDHD1, AMIGO3, ANAPC7, ANKRD10, ANKRD23, ANKRD24, ANO7, APBB3,
APOB, ARAP2, ARHGAP33, ARHGAP39, ARHGEF28, ARL13B, ARL6, ASRGL1, ATP6AP1, ATP6V1H, AVEN, AXIN2, B4GALNT4, BCO1, BCO2, BFSP1, BICDL2, BRINP1, BUD31, BZW2, C1RL, CALD1, CAMTA2, CARNMT1, CCDC117,
CCDC121, CCDC167, CCDC40, CCDC57, CCDC69, CDC42, CDC42EP1, CDC42EP2, CDC42EP4, CDC7, CDK16, CELF2, CENPB, CENPE, CENPQ, CEP120, CEP131, CEP57, CFAP119, CFAP54, CGREF1, CHMP5, CISH, CKAP2, CLK4,
CLNS1A, CNFN, CNN2, CNN3, CNNM4, COL11A1, COLEC11, CRACDL, CROCC, CRTAP, CRY1, CRYBG1, CSGALNACT1, CTDP1, CTPS1, CWC25, CWC27, CYP20A1, CYP4F2, DBN1, DCXR, DDC, DDX10, DDX59, DECR2,
DENND2B, DENND5B, DEPDC4, DFFA, DGCR8, DGLUCY, DHDH, DHRSX, DHX57, DIAPH3, DLK1, DNAJA1, DOCK9, DPY19L3, DRC9, DST, DTNBP1, DUSP6, DYNC1I2, DZIP1L, EFNB1, EIF2B4, EIF4A2, ELMO1, EMC1,
EMC3, EML4, ENOX2, ENSA, ENTPD1, ERAL1, ERBB3, ERP29, ESAM, ESRRA, EXD3, EXOC1, F11R, F13A1, FABP2, FAM216A, FAM53A, FAM91A1, FANCL, FBXO30, FCHSD2, FGD4, FHL2, FLNA, FLNB,
FMO3, FNDC7, FRMD1, FRYL, FSD1L, FTH1, GANC, GFM1, GIGYF1, GIT2, GKN1, GLIPR2, GPATCH11, GPATCH2, GPATCH3, GPR137, GPX8, GSN, GTF2F2, GYS1, H1-0, HAS3, HAVCR2, HELZ, HMMR,
HNRNPU, HOXC8, ICE1, ID2, ID3, IDO1, IFRD2, IFT20, IFT22, IFT43, IFT46, IGBP1, IGF2, IGFN1, IL17RC, INTS6, IQCB1, IRAK4, JTB, KANSL1, KANSL2, KARS1, KATNB1, KCNK6, KCTD17,
KIAA1671, KIF18A, KIF19, KIF26B, KIF2B, KIFAP3, KLC3, KLHL23, KLK10, KLK6, KNSTRN, KNTC1, LAD1, LANCL1, LARP6, LDLRAP1, LHFPL2, LIMA1, LMO7, LPIN2, LRCH1, LRIF1, LRRC14, LRRC34, LRRFIP2,
LSM6, LUZP1, LYSMD4, LZTS1, MAD1L1, MAP2K5, MAP3K10, MAP4, MAP7, MAP7D3, MAPDA, MAPK1, MAPK3, MARCHF7, MARCKSL1, MCM7, MCRS1, MEGF6, MFSD6, MICALL2, MPRIP, MPZL1, MRPL18, MRPL34, MRPS10,
MRRF, MSRA, MTMR4, MUC16, MYH10, MYH9, MYSM1, N4BP1, NAA60, NAE1, NAP1L1, NCAPG, NCOA5, NDRG1, NDUFAF6, NEGR1, NEK8, NFATC2, NFE2, NIBAN2, NME8, NMT1, NOTCH3, NPFFR2, NPM3,
NPRL2, NT5C3B, NTAN1, NUAK1, NUCB1, NUDCD2, NUDT6, NUTF2, OCRL, OFD1, ONECUT2, ORC4, OTUD7B, P2RX4, PACS1, PAIP2B, PALLD, PARVA, PAWR, PCIF1, PDE12, PDLIM4, PDLIM5, PDLIM7, PGAP2,
PGM1, PGM3, PHC3, PIAS1, PIK3R4, PLAT, PLCD1, PMS2, PODXL, POLR1F, POLR2C, POU6F1, PPDPF, PPP1R12A, PPP1R12B, PRAMEF12, PRC1, PRKCI, PRKRIP1, PRMT9, PRSS12, PSMA3, PSMB3, PSMD1, PSMD12,
PSMD9, PSTK, PTAR1, PTPN11, RABIF, RAI14, RAPGEFL1, RARA, RASEF, RBM39, RELL1, RETREG2, RFLNB, RFNG, RGMA, RHBDD3, RNF141, RNF25, RORA, RPL22L1, RPL6, RPUSD2, RTN4R, S100A14, SCAF1,
SCLT1, SCNN1D, SCYL3, SDHAF3, SEPTIN10, SEPTIN12, SEPTIN2, SEPTIN3, SEPTIN5, SEPTIN7, SEPTIN9, SH3BP2, SHANK1, SHCBP1, SHLD2, SHMT2, SIGLEC10, SIPA1L1, SKA1, SLC16A1, SLC16A3, SLC24A1, SLC25A48, SLC29A4, SLC38A6,
SLC46A3, SMTN, SMU1, SNAP25, SP4, SPAG1, SPRY2, SPRYD3, SPTAN1, SQLE, SRPX2, SRRM3, SSBP4, SSH3, STAG2, STK32B, STRN, STRN3, STX6, STX8, SUSD1, SVIL, SYNJ2, SYNPO, SYTL5,
SZT2, TACC1, TAF1A, TAF5, TAGLN2, TARS1, TAS2R42, TATDN3, TAX1BP3, TBC1D9B, TBCA, TCERG1, TCTN1, TCTN3, TEKT2, TEKT5, TIGD6, TIMELESS, TIMM17B, TIPARP, TLE1, TMEFF2, TMEM115, TMEM116, TMEM138,
TMEM17, TMEM186, TMEM200C, TMEM25, TMEM45A, TMOD3, TMT1B, TMTC2, TMTC3, TNFRSF12A, TNKS2, TNNI3, TOPBP1, TOR1AIP1, TOX4, TRAPPC8, TRIM71, TRNAU1AP, TRPC7, TRUB1, TSPAN12, TSPAN33, TTBK2, TTLL9, UBE2K,
UQCC1, USP44, VPS28, VPS45, VSTM2L, WAPL, WASHC3, WBP1L, WDR11, WDR35, WDR47, WDR93, WWC2, WWC3, XIRP1, XKR4, YOD1, YWHAG, ZBED1, ZBTB18, ZBTB49, ZBTB8A, ZC2HC1A, ZC3H4, ZC4H2,
ZCCHC3, ZDHHC18, ZFP62, ZNF148, ZNF174, ZNF185, ZNF263, ZNF268, ZNF347, ZNF397, ZNF415, ZNF44, ZNF654, ZNF74, ZNF768, ZNF81, ZNF83, ZNF846, ZSCAN12, ZSCAN22
